Organism: Bos taurus
Source: Gene Ontology annotations
Aspect: cellular component
Further genes annotated only to more specific terms: 1401
Evidence codes: IEA electronic annotation

Genes annotated directly: located in, IEA (30):
- A0AAA9SGM6
- APPL2 (adaptor protein, phosphotyrosine interacting with PH domain and leucine zipper 2)
- ATP6AP1 (ATPase H+ transporting accessory protein 1)
- ATP6AP1L (ATPase H+ transporting accessory protein 1 like)
- ATP6AP2 (ATPase H+ transporting accessory protein 2)
- ATP6V0C (ATPase H+ transporting V0 subunit c)
- ATP7A (ATPase copper transporting alpha)
- ATP8A1 (ATPase phospholipid transporting 8A1)
- COPG2 (COPI coat complex subunit gamma 2)
- CRACR2A (calcium release activated channel regulator 2A)
- DHRS7B (dehydrogenase/reductase 7B)
- DHRS7C (dehydrogenase/reductase 7C)
- F1MHU6
- NOTCH2 (notch receptor 2)
- RAB11FIP3 (RAB11 family interacting protein 3)
- RAB24 (RAB24, member RAS oncogene family)
- RAB30 (RAB30, member RAS oncogene family)
- RAB37 (RAB37, member RAS oncogene family)
- RAB44 (RAB44, member RAS oncogene family)
- RAB7A (RAB7A, member RAS oncogene family)
- RAP2A (RAP2A, member of RAS oncogene family)
- RAP2B (RAP2B, member of RAS oncogene family)
- RAP2C (RAP2C, member of RAS oncogene family)
- SPPL2A (signal peptide peptidase like 2A)
- STX5 (syntaxin 5)
- TECPR1 (tectonin beta-propeller repeat containing 1)
- TYRP1 (tyrosinase related protein 1)
- VAMP4 (vesicle associated membrane protein 4)
- VTI1A (vesicle transport through interaction with t-SNAREs 1A)
- WNT3 (Wnt family member 3)

GO term: bounding membrane of organelle
The lipid bilayer that forms the outer-most layer of an organelle.
Identifier: GO:0098588
Parent terms: is a organelle membrane
Child terms with annotated genes: Golgi membrane (419); vacuolar membrane (310); endosome membrane (384); transport vesicle membrane (152); Golgi-associated vesicle membrane (38); coated vesicle membrane (94); endocytic vesicle membrane (53); secretory granule membrane (65); rough endoplasmic reticulum membrane (20); smooth endoplasmic reticulum membrane (9); platelet dense tubular network membrane (2); microbody membrane (43); organelle outer membrane (177); sarcoplasmic reticulum membrane (28); cis-Golgi network membrane (9); endoplasmic reticulum-Golgi intermediate compartment membrane (29); ciliary membrane (59); pigment granule membrane (16); omegasome membrane (3)
